Organism: Homo sapiens
Source: Harmonizome dataset Sanger Dependency Map Cancer Cell Line Proteomics
Set type: cell line
Association: gene-cell line associations by differential expression of genes across cell lines
Measurement: protein expression by mass spectrometry

Higher abundance (99):
- ABCC4 (ATP binding cassette subfamily C member 4 (PEL blood group))
- ACLY (ATP citrate lyase)
- AKR1B1 (aldo-keto reductase family 1 member B)
- ALDH1A2 (aldehyde dehydrogenase 1 family member A2)
- ALDH1B1 (aldehyde dehydrogenase 1 family member B1)
- AMPD2 (adenosine monophosphate deaminase 2)
- ARHGAP1 (Rho GTPase activating protein 1)
- ARHGAP4 (Rho GTPase activating protein 4)
- ASPH (aspartate beta-hydroxylase)
- BAZ2A (bromodomain adjacent to zinc finger domain 2A)
- BIRC6 (baculoviral IAP repeat containing 6)
- BLVRB (biliverdin reductase B)
- BRD1 (bromodomain containing 1)
- CAPG (capping actin protein, gelsolin like)
- CES2 (carboxylesterase 2)
- CNOT10 (CCR4-NOT transcription complex subunit 10)
- CNOT3 (CCR4-NOT transcription complex subunit 3)
- CRYZ (crystallin zeta)
- CTSZ (cathepsin Z)
- DCP1B (decapping mRNA 1B)
- DIMT1 (DIM1 rRNA methyltransferase and ribosome maturation factor)
- DNM2 (dynamin 2)
- EHD2 (EH domain containing 2)
- EPDR1 (ependymin related 1)
- EPHX1 (epoxide hydrolase 1)
- ERGIC1 (endoplasmic reticulum-golgi intermediate compartment 1)
- FDXR (ferredoxin reductase)
- FLNC (filamin C)
- G6PD (glucose-6-phosphate dehydrogenase)
- GEMIN6 (gem nuclear organelle associated protein 6)
- GFM2 (GTP dependent ribosome recycling factor mitochondrial GFM2)
- GLIPR2 (GLI pathogenesis related 2)
- GPC6 (glypican 6)
- HYDIN (HYDIN axonemal central pair apparatus protein)
- IGFBP3 (insulin like growth factor binding protein 3)
- IL18R1 (interleukin 18 receptor 1)
- ITIH5 (inter-alpha-trypsin inhibitor heavy chain 5)
- KCTD5 (potassium channel tetramerization domain containing 5)
- KIF5C (kinesin family member 5C)
- KIFC3 (kinesin family member C3)
- LLGL1 (LLGL scribble cell polarity complex component 1)
- LOC105378547
- LPCAT1 (lysophosphatidylcholine acyltransferase 1)
- LTN1 (listerin E3 ubiquitin protein ligase 1)
- LUC7L (LUC7 like)
- MCM3AP (minichromosome maintenance complex component 3 associated protein)
- MKI67 (marker of proliferation Ki-67)
- MLF2 (myeloid leukemia factor 2)
- NBAS (NBAS subunit of NRZ tethering complex)
- NDRG1 (N-myc downstream regulated 1)
- NHERF1 (NHERF family PDZ scaffold protein 1)
- NOL3 (nucleolar protein 3)
- NUSAP1 (nucleolar and spindle associated protein 1)
- OFD1 (OFD1 centriole and centriolar satellite protein)
- PAXBP1 (PAX3 and PAX7 binding protein 1)
- PBXIP1 (PBX homeobox interacting protein 1)
- PCDHB4 (protocadherin beta 4)
- PFKP (phosphofructokinase, platelet)
- PGRMC2 (progesterone receptor membrane component 2)
- PLEKHA6 (pleckstrin homology domain containing A6)
- PLOD3 (procollagen-lysine,2-oxoglutarate 5-dioxygenase 3)
- PLSCR3 (phospholipid scramblase 3)
- POFUT2 (protein O-fucosyltransferase 2)
- POLR3C (RNA polymerase III subunit C)
- PPP1R10 (protein phosphatase 1 regulatory subunit 10)
- PRKACB (protein kinase cAMP-activated catalytic subunit beta)
- PSME4 (proteasome activator subunit 4)
- QPRT (quinolinate phosphoribosyltransferase)
- RBM6 (RNA binding motif protein 6)
- RFC1 (replication factor C subunit 1)
- RIC8A (RIC8 guanine nucleotide exchange factor A)
- RPIA (ribose 5-phosphate isomerase A)
- RRM2 (ribonucleotide reductase regulatory subunit M2)
- SDC1 (syndecan 1)
- SDE2 (spliceosome associated SDE2)
- SFSWAP (splicing factor SWAP)
- SFXN3 (sideroflexin 3)
- SHC1 (SHC adaptor protein 1)
- SHROOM3 (shroom family member 3)
- SIM2 (SIM bHLH transcription factor 2)
- SIPA1L3 (signal induced proliferation associated 1 like 3)
- SLC34A2 (solute carrier family 34 member 2)
- SLC35F6 (solute carrier family 35 member F6)
- SRC (SRC proto-oncogene, non-receptor tyrosine kinase)
- TALDO1 (transaldolase 1)
- TCP11L1 (t-complex 11 like 1)
- TOLLIP (toll interacting protein)
- TPM1 (tropomyosin 1)
- TPM2 (tropomyosin 2)
- TRIT1 (tRNA isopentenyltransferase 1)
- TRUB1 (TruB pseudouridine synthase family member 1)
- TTC19 (tetratricopeptide repeat domain 19)
- TUBA4A (tubulin alpha 4a)
- TUBGCP2 (tubulin gamma complex component 2)
- UBA6 (ubiquitin like modifier activating enzyme 6)
- UGDH (UDP-glucose 6-dehydrogenase)
- WDR33 (WD repeat domain 33)
- WDR74 (WD repeat domain 74)
- YIPF1 (Yip1 domain family member 1)

Lower abundance (100):
HNRNPA1, SMCHD1, AKAP8, TMPO, ERH, HNRNPC, RBM39, SRSF6, LOC442389, SAP18, SRSF1, DDX5, DCAF13, SF3A2, RBM14, RABEPK, SF3B4, GLRX5, SF3A3, WDR3, CDC73, MRPS18A, SFPQ, SMARCA4, DAZAP1,
SNRPD2, EFTUD2, KHDRBS1, FIP1L1, LARS2, EDN3, INCENP, HNRNPU, MATR3, FAM162A, WRNIP1, SART1, ACIN1, EXOSC8, PRPF4, HNRNPM, SRRT, SON, PTCD3, RNPS1, PSPC1, LYRM7, SAFB, SPG7, CSTF1,
IK, RBM10, PRPF19, CDC5L, BUD31, SNRPA1, NONO, TARDBP, THRAP3, DIAPH3, NOP10, MRPL1, SNRPF, ALYREF, UTP3, SNRPC, MRPS5, PLRG1, SSRP1, NOP58, PRPSAP2, RACGAP1, NCOA5, ZNF326, CHAMP1,
LOC646626, RPRD1A, MYEF2, RBM25, BCLAF1, SNW1, RSF1, TIMM10, ITM2A, PHF5A, RBM8A, TOP1, MFAP1, CHD4, NUP50, SF3B2, ACTL6A, EMID1, MYO7A, GRSF1, XRN2, USP39, NLE1, PNN, NKRF

Gene set: A498
Link: https://cellmodelpassports.sanger.ac.uk/passports/SIDM00124
